Organism: Homo sapiens
Source: Rat Genome Database disease ontology annotations
Evidence codes: IAGP association of genotype and phenotype

Genes annotated directly (1):
- PLEKHG5 (pleckstrin homology and RhoGEF domain containing G5): IAGP from ClinVar; IAGP from OMIM; IAGP from ClinVar PMID:16199547; 6 more

Disease: Charcot-Marie-Tooth disease recessive intermediate C
A Charcot-Marie-Tooth disease intermediate type that has material basis in homozygous or compound heterozygous mutation in the PLEKHG5 gene on chromosome 1p36.
Identifier: DOID:0110198
Synonyms: autosomal recessive intermediate Charcot-Marie-Tooth disease type C; CHARCOT-MARIE-TOOTH NEUROPATHY, RECESSIVE INTERMEDIATE C; CMTRIC; RI-CMTC; RI-CMT type C
Parent terms: is a Charcot-Marie-Tooth disease intermediate type; is a autosomal recessive disease
